Curated Gene Ontology annotations of one organism
Evidence codes: EXP inferred from experiment; ISS sequence or structural similarity

extracellular region (cellular component, GO:0005576)
- P05482 (Mu-conotoxin GIIIC): located in, EXP PMID:2410412
- X5IY26 (Conotoxin G11.1): located in, EXP PMID:24662800
- A0A0B5AC95 (Con-Ins G1a): located in, EXP PMID:25605914
- P01522 (Omega-conotoxin GVIA): located in, EXP PMID:6509012
- A0A0B5A7P2 (Con-Ins G1c): located in, ISS
- P07231 (Conantokin-G): located in, EXP PMID:6501296
- A0A0B5A8Q2 (Con-Ins G1b): located in, ISS
- P58924 (Sigma-conotoxin GVIIIA): located in, EXP PMID:26074268; located in, EXP PMID:9677203; located in, EXP PMID:40272992
- P01523 (Mu-conotoxin GIIIA): located in, EXP PMID:6852238
- P05486 (Conopressin-conophysin): located in, EXP PMID:3680228
- A0A0B5ADT3 (Con-Ins G2b): located in, ISS
- P0DQR7 (Alpha-conotoxin GIA): located in, EXP PMID:7014556
- A0A0B5ABD9 (Con-Ins G2): located in, ISS
- A0A0B5A8P4 (Con-Ins G3): located in, EXP PMID:25605914
- X5IWT5 (Alpha-conotoxin GVIIIB): located in, EXP PMID:26074268
- P60274 (Alpha-conotoxin GID): located in, EXP PMID:12419800
- X5IWS1 (Mu-conotoxin GVIIJ): located in, EXP PMID:24662800
- P01524 (Mu-conotoxin GIIIB): located in, EXP PMID:6852238; located in, EXP PMID:8688418
- P05483 (Omega-conotoxins GVIIA/GVIIB): located in, EXP PMID:4071055
- A0A0B5AC86 (Con-Ins G3b): located in, ISS
- X5I9Y2 (Alpha-conotoxin GI): located in, EXP PMID:7014556

Organism: Conus geographus
